# plasma membrane copper ion transport

Organism: Homo sapiens
Source: Gene Ontology annotations
Aspect: biological process
Evidence codes: IDA direct assay

The directed movement of copper ions across the plasma membrane.

Genes annotated directly (1):
- SLC31A1 (solute carrier family 31 member 1): involved in, IDA PMID:11734551; IDA PMID:17525160

Identifier: GO:0015679
Synonyms: plasma membrane copper transport
Parent terms: is a copper ion transmembrane transport
